GO term: lipopolysaccharide catabolic process
Species: Macaca mulatta
Database: Gene Ontology annotations
Description: The chemical reactions and pathways resulting in the breakdown of lipopolysaccharides, any of a group of related, structurally complex components of the outer membrane of Gram-negative bacteria.
Identifier: GO:0009104
Synonyms: lipopolysaccharide breakdown; lipopolysaccharide catabolism; lipopolysaccharide degradation; LPS catabolic process
Parent terms: is a lipopolysaccharide metabolic process; is a macromolecule catabolic process; is a lipid catabolic process; is a carbohydrate derivative catabolic process
Aspect: biological process
Evidence codes: IBA biological aspect of ancestor; IEA electronic annotation

Genes annotated directly (1):
- AOAH (acyloxyacyl hydrolase): involved in, IBA; IEA
